Organism: Homo sapiens
Source: DSigDB
Evidence: approved drug, ChEMBL activity

Targets (5):
- CBX1 (chromobox 1): Potency 10.6 nM
- EHMT2 (euchromatic histone lysine methyltransferase 2): Potency 14125.4 nM
- VDR (vitamin D receptor): Potency 79432.8 nM
- MTOR (mechanistic target of rapamycin kinase): Potency 13091.8 nM
- ADRB2 (adrenoceptor beta 2)

Compound: isoproterenol
